# Ventral Hernia

Organism: Rattus norvegicus
Source: Rat Genome Database disease ontology annotations
Evidence codes: IDA direct assay; ISO sequence orthology

A hernia caused by weakness of the anterior ABDOMINAL WALL due to midline defects, previous incisions, or increased intra-abdominal pressure. Ventral hernias include UMBILICAL HERNIA, incisional, epigastric, and spigelian hernias.

Genes annotated directly (4):
- Col1a1 (collagen type I alpha 1 chain): treatment, IDA PMID:26578432
- Col3a1 (collagen type III alpha 1 chain): treatment, IDA PMID:26578432
- Erf (Ets2 repressor factor): ISO from ClinVar PMID:25741868
- Map2k1 (mitogen activated protein kinase kinase 1): ISO from ClinVar PMID:16439621

Further genes annotated to more specific terms (68):
- Abcc9 (ATP binding cassette subfamily C member 9)
- Abl1 (ABL proto-oncogene 1, non-receptor tyrosine kinase)
- Actl6a (actin-like 6A)
- Aff2 (ALF transcription elongation factor 2)
- Atn1 (atrophin 1)
- Brpf1 (bromodomain and PHD finger containing, 1)
- Cc2d2a (coiled-coil and C2 domain containing 2A)
- Ccdc40 (coiled-coil domain 40 molecular ruler complex subunit)
- Cep290 (centrosomal protein 290)
- Chd7 (chromodomain helicase DNA binding protein 7)
- Chrna7 (cholinergic receptor nicotinic alpha 7 subunit)
- Cic (capicua transcriptional repressor)
- Col1a2 (collagen type I alpha 2 chain)
- Cpt2 (carnitine palmitoyltransferase 2)
- Dnmt1 (DNA methyltransferase 1)
- Ehmt1 (euchromatic histone lysine methyltransferase 1)
- Ehmt2 (euchromatic histone lysine methyltransferase 2)
- Fat4 (FAT atypical cadherin 4)
- Fbxl4 (F-box and leucine-rich repeat protein 4)
- Fgfr1 (Fibroblast growth factor receptor 1)
- Fgfr2 (fibroblast growth factor receptor 2)
- Frem2 (FRAS1 related extracellular matrix 2)
- Gli3 (GLI family zinc finger 3)
- Gnptab (N-acetylglucosamine-1-phosphate transferase subunits alpha and beta)
- Grin2b (glutamate ionotropic receptor NMDA type subunit 2B)
- Hbb-b1 (hemoglobin, beta adult major chain)
- Hmgn2 (high mobility group nucleosomal binding domain 2)
- Huwe1 (HECT, UBA and WWE domain containing E3 ubiquitin protein ligase 1)
- Idua (alpha-L-iduronidase)
- Ipo8 (importin 8)
- Kcna1 (potassium voltage-gated channel subfamily A member 1)
- Kdm5b (lysine demethylase 5B)
- Kmt2a (lysine methyltransferase 2A)
- Kmt5b (lysine methyltransferase 5B)
- Ltbp4 (latent transforming growth factor beta binding protein 4)
- Megf8 (multiple EGF-like-domains 8)
- Mettl23 (methyltransferase 23, arginine)
- Mid1 (midline 1)
- mt-Co1 (cytochrome c oxidase I, mitochondrial)
- Mtor (mechanistic target of rapamycin kinase)
- Naa15 (N(alpha)-acetyltransferase 15, NatA auxiliary subunit)
- Notch2 (notch receptor 2)
- Nsd1 (nuclear receptor binding SET domain protein 1)
- Ocrl (OCRL, inositol polyphosphate-5-phosphatase)
- Otogl (otogelin-like)
- Pcsk5 (proprotein convertase subtilisin/kexin type 5)
- Pibf1 (progesterone immunomodulatory binding factor 1)
- Pik3ca (phosphatidylinositol-4,5-bisphosphate 3-kinase, catalytic subunit alpha)
- Pik3r1 (phosphoinositide-3-kinase regulatory subunit 1)
- Pik3r2 (phosphoinositide-3-kinase regulatory subunit 2)
- Pitx2 (paired-like homeodomain 2)
- Plod1 (procollagen-lysine, 2-oxoglutarate 5-dioxygenase 1)
- Qars1 (glutaminyl-tRNA synthetase 1)
- Rin2 (Ras and Rab interactor 2)
- Sall1 (spalt-like transcription factor 1)
- Setd5 (SET domain containing 5)
- Ski (Ski proto-oncogene)
- Slc2a10 (solute carrier family 2 member 10)
- Sos1 (SOS Ras/Rac guanine nucleotide exchange factor 1)
- Sox11 (SRY-box transcription factor 11)
- Sox9 (SRY-box transcription factor 9)
- Tgfb2 (transforming growth factor, beta 2)
- Tnxb (tenascin XB)
- Trpm4 (transient receptor potential cation channel, subfamily M, member 4)
- Trps1 (transcriptional repressor GATA binding 1)
- Ube2a (ubiquitin-conjugating enzyme E2A)
- Utp20 (UTP20 small subunit processome component)
- Wwox (WW domain-containing oxidoreductase)

Identifier: DOID:9006325
Synonyms: Ventral Hernias
Parent terms: is a Abdominal Hernia
Child terms with annotated genes: umbilical hernia (68)
